Organism: Rattus norvegicus
Source: Rat Genome Database disease ontology annotations
Evidence codes: ISO sequence orthology

Genes annotated directly (1):
- Bmp2 (bone morphogenetic protein 2): ISO from OMIM; ISO from ClinVar PMID:21671386

Disease: short stature, facial dysmorphism, and skeletal anomalies with or without cardiac anomalies 1
A syndrome characterized by distinctive facial features including midface retrusion, short upturned nose, long philtrum, high-arched or cleft palate, and variable degrees of micrognathia and dental crowding with keletal anomalies including patterning defects of the axial skeleton, characterized by 11 pairs of ribs and brachydactyly of the fifth ray that has material basis in heterozygous mutation in the BMP2 gene on chromosome 20p12.
Identifier: DOID:0060989
Synonyms: SSFSC1
Parent terms: is a autosomal dominant disease; is a Short Stature, Facial Dysmorphism, and Skeletal Anomalies with or without Cardiac Anomalies
